Transcription factor: IRF6 (interferon regulatory factor 6)
Species: Homo sapiens
Database: TFLink, small-scale evidence

Targets (1):
- NR1H4 (nuclear receptor subfamily 1 group H member 4): inferred by curator [TRRUST]; PMID 12525500, 29087512
